Organism: Arabidopsis thaliana
Source: Plant Cistrome DAP-seq (O'Malley et al. 2016)
Assay: DAP-seq on native, methylated leaf genomic DNA
Peaks: 2160
Target rule: peak summit from 1,000 bp upstream to 200 bp downstream of the gene start

Genes with a peak near their start (909):
AT2G03370, GA1, AT5G25230, AT3G07090, PIL2, AT3G02468, AT3G11325, RPL27, AT1G16080, AT2G38544, AT5G01260, AT1G70000, AT1G14450, STP12, AT4G36970, GH9C3, CNGC13, AT1G68185, AT5G35405, AT2G22050, MYC2, AT5G65445, AT1G48280, AT5G61260, BAG7,
AT3G26235, PI4K GAMMA 7, CYP94D1, AT2G28140, AT5G14890, NAT12, AT5G62830, AT5G66860, CHAL, AT1G77400, UBP18, ATSDI1, EIL2, PES2, AT2G42365, AT1G51120, ABCG4, CYS2, AT1G62420, ERF10, MBD1, AT5G06800, AT1G02750, AT3G10120, AT1G25570,
AT3G17130, PGLCT, AT1G55205, AT3G50880, AT3G15940, KLCR3, AT3G59150, AT3G52561, AT1G60900, CRS1, AT1G61770, TT10, AT2G40120, RPL, AT3G02100, PGSIP3, CDC6, RTFL17, AT5G63350, HOL2, AT5G07040, AT1G19460, AT2G22060, OASB, MYB31,
WRKY11, TBL7, NEK2, AT4G36000, AT5G55770, AT2G40620, AT1G02740, AT4G29240, COI1, AT3G29070, AT4G15160, AT1G67520, AAE15, AT3G25960, VFB1, MSI3, AT3G55290, WRKY4, AT2G06420, CYP71A25, OFP12, XF1, AT1G65120, TAS1B, AT4G16150,
AT5G25530, MIR404, AT5G02815, AT5G11930, CYP96A12, AT4G15620, GATA27, AT2G39920, AT5G52390, AT4G40080, EC1.5, GA3OX2, AT2G02060, AT3G04130, AT4G01580, SWEET6, PP2-B1, bZIP4, GATA20, AT3G03460, AT5G45540, AT5G04920, AT5G21080, AT5G64730, AT4G37190,
AT3G27845, AT1G50060, AT4G39900, GA3OX1, AT2G33720, CYSD2, TRM28, TET10, AT1G56230, EPR1, WIP2, SAUR9, AT4G00895, AT3G17140, AT3G27480, BAK1, LEA18, AT4G14420, WNK2, AT4G16610, AT1G73200, AT2G44210, ACR3, LBD4, XRCC3,
AT1G34570, BZS1, ABCC8, AT3G52285, AT5G42250, VTE5, AT2G30830, AT3G07570, AT2G35637, BSMT1, EXO70D1, AT1G30200, MPK7, NAKR2, AT2G05500, AT4G28790, AT3G07640, AT2G24880, SLY1, APRR2, SUVH5, ATAF1, AT5G07160, AT3G21670, 4CL8,
AT5G65470, AT2G25480, TRI, AT5G16286, AT2G33260, AT3G27320, LrgB, AT5G61670, AT5G06970, CID12, AT5G25070, AT3G22220, LAS1, HVA22A, AT4G26950, AT3G28216, AT1G48540, DDL, AT5G49540, AT1G04684, AT5G55650, AT2G35585, AT1G80570, AT1G60760, MPS1,
NAC016, IAMT1, MYB47, TRM13, AT5G06980, AT1G24130, AT5G57330, AT3G04860, AT1G07485, AT1G67820, AT2G44830, AT3G22240, AT1G70750, AT1G68330, UGT76E11, GID1A, AT4G08039, AT5G49100, AT1G16950, POLGAMMA2, CS26, AT4G29310, AT4G02370, AT4G30250, ERO2,
OZF2, AT3G50695, U2.2, MAP70-5, AT2G27228, EMB2083, AT4G31430, AT1G70949, SOM, AT2G03380, AT5G45240, AT1G31370, NET3A, AT5G35560, AT1G77790, AT3G46668, LCR7, AT5G05790, CRK2, AT5G45700, AT2G36360, AT4G11310, AT2G13450, AT2G48020, AT1G07135,
AT5G41180, AT1G53560, FUS9, AT1G60630, AT1G59690, CINV2, AT3G07500, AT1G80180, AT5G48310, AT3G05165, AT1G47780, AT1G28100, AT3G51530, AT5G49120, AT4G29100, FIP37, TOM22-I, AT4G31420, AT1G22810, AT5G26790, AT-HF, AT4G16550, AT1G66475, AT4G28180, HPR,
NAC004, AT2G08986, AT3G17150, AT2G32415, AT1G01500, GOS12, AT1G31319, AT2G30740, AT5G62440, SPO11-2, TEM1, AT1G10850, AT3G53830, AT2G01023, AT1G31310, AT5G47970, MIR166d, AT4G28800, AT1G21920, AT1G64255, BGAL14, AT5G23850, CYP76G1, AT1G70950, PAP10,
RIE1, AT4G33440, AT5G42010, HIK, PSD3, AT5G40945, AT5G49110, AT4G19670, AT2G38550, AT3G61180, ATGP4, AT1G10657, AT4G03120, AT1G80630, VIP2, AT1G53345, AT5G62460, FEY, XIJ, E12A11, WRKY19, AT3G28220, AT5G41614, AT5G40340, CRSH,
CHX12, AT4G04223, AT2G19146, AT4G11355, AT1G52420, AT1G69840, AT2G19802, AT2G33850, AT5G20820, MYB59, iqd2, scpl36, POLGAMMA1, RABH1d, SINAT2, PAO1, AT3G52070, TPR6, AT4G14530, PUM11, TRM9, AT4G08250, AT3G14380, AT5G67488, AT2G32295,
AT1G80640, AT1G58110, AT1G12460, GUS2, AT1G62520, AT5G40140, AT2G21520, AGF1, AT1G03810, WAK1, AT3G05990, AT5G11650, UTR2, ADR1, CEP3, AT4G33800, AT1G54730, BAP1, AT2G22280, CAM1, MYB101, AT1G18773, LSM8, AT1G80440, ADF5,
AT1G77890, GBF1, NAP, UGT76E1, AT4G32920, AT3G57640, HB-12, AOP3, AT4G16980, APD1, CRU3, PPI1, AT3G14140, GH9B18, AT5G24870, CPK29, RPL3P, AT1G31875, AT2G35470, RR10, emb2731, MYB36, AT1G13230, AT3G14860, AT1G08985,
AT5G01150, AT1G74929, AT1G30680, RHA1B, AT3G45900, AT3G21690, AT3G51220, AT1G77200, HB18, ABCB22, AT4G04630, VAT1, AT3G25700, AT2G44600, PYL2, AT5G24640, BR6OX2, NCED9, FRU, AT4G00890, AT5G27220, PANK1, AAE1, AT5G55370, AT5G05795,
IQD16, CXE17, AT5G40540, AT5G23610, AT1G55680, SK18, AT5G13620, AT1G02890, AT5G11370, SDP1-LIKE, AGO1, AT1G17744, AT2G02840, AT1G69990, AT5G57460, AT5G57785, PG2, AT1G27190, AT1G18770, AT3G63003, AT2G04690, AT4G16260, AT2G03280, AT5G39895, AT5G57625,
AT3G22770, AT5G44680, GLR2.7, AT1G33870, TLP8, EDS5, ATL63, AT2G40630, AT5G37740, AT4G17800, FAD8, UGT74F2, AT5G18840, AT5G59330, AT2G35480, NDL2, PDIL1-2, AT2G37670, CYP704B1, ORA47, UGT85A1, RAB7A, AT5G45590, AT4G36635, EMB2754,
AT1G53380, SIGA, AT2G27800, AT4G14315, AT2G25530, LBD29, AT4G26400, SCL3, AT3G46890, AT3G61962, MIR167d, AT2G28790, AT3G11285, YAB2, AT2G33200, AT3G27150, AT3G22970, AT4G27980, AT1G61930, GXMT1, AT3G01930, BGL2, AT3G58800, UGT76E12, CTL2,
SCRL10, RLP34, CIPK18, AT2G43930, MYBR1, AT3G26750, ACS11, AT2G41920, RPL12-C, AT5G35870, bZIP58, NET4B, GA20OX2, AT5G44600, SULTR1;1, AT3G19900, EMB3129, AT1G21800, AT2G31550, AT3G50800, AT2G31740, AT5G05600, ZW9, AT3G22968, AT4G17790,
RLP11, AT1G80870, TMT1, AT3G07340, AT5G40690, CYP71B26, CRR21, AT1G49245, VPS20.1, OBP1, AT5G54980, KCO2, XRI1, DWA3, AT5G37530, NAC077, UGT72B3, AT1G62050, NOI, AT1G21080, CRR42, NRPB3, AT5G05640, AT1G54410, FH8,
MEE3, AT2G33280, AT2G43340, SCPL19, PCR2, AT1G48590, AT1G77040, IRT2, ASP2, AT3G11470, AT3G60440, AT2G39950, MGH3, AT4G35070, NADK3, NTL8, AT4G29103, NAC014, AT3G46540, AT4G20250, PAB7, VAP27-2, ERF104, NUDT18, AT3G07750,
RbcX2, AT2G22820, AT3G02910, AT1G28510, AT2G30230, IQD11, AT5G28830, AT2G22620, AT5G21090, AT5G07580, HAOX1, AT5G16140, RLK4, AT2G35760, AT2G16594, AT1G45243, WAKL6, IDD2, AT3G51540, AT3G59200, AT5G55670, AK-HSDH II, AT1G22065, AT4G01180, GID1B,
AT4G24204, BRI1, AT5G20560, AT4G11690, AT4G26940, P4H5, AT5G47610, MBD12, AT2G46220, AT4G14260, SPR1, AT4G21970, LST8-2, MYB96, AT5G03230, AT1G06640, AT1G77885, AT2G21160, ARP5, CYP78A7, AGT2, AT5G15790, AT2G30600, AT1G26730, GPK1,
AT1G74840, AT1G71866, GSTU16, AT3G54440, WRKY9, AT1G13930, AT4G17240, AT4G21910, AT3G57980, AT1G34470, AT2G16210, AT4G08990, AT1G44780, FBA4, AT4G36520, RMA2, AT1G58460, AT1G04330, AT2G42720, AT5G49470, SGR5, AT5G18990, emb2739, FLA18, AT3G13000,
AT1G60680, AT5G46920, HCF153, AT4G32390, FLA17, AT4G13800, ROPGAP3, AT3G48410, AT1G42440, RLP23, SAUR36, AT2G42750, ATDUF1, AT2G35580, AT2G05510, EXO70H2, NAC047, AT4G37100, TIM44-1, AT2G24440, RPT2, AT3G11280, SUVR1, SPL4, AT1G54385,
SOFL1, PHB1, CARB, AT1G44770, AT5G57730, TRM34, AT1G14910, AT5G11230, AAP6, SSP4, LARP6a, AT2G02835, AT5G43390, CIPK13, AT4G28380, AT4G28181, AT1G03710, KICP-02, AT2G47250, AT2G30560, AT4G30880, CYP71B4, AT3G47800, AT3G48200, AT4G24110,
CEV1, ATG18H, AT2G23690, MEE44, SOB3, BAM1, IAR4, AT3G12915, IPT1, AT1G76940, AT1G77800, AT5G59700, AT3G27880, AT1G48530, AT1G77020, BT4, WOX13, scpl38, AT2G44670, AT5G41460, AT1G26590, BGLU25, AT4G33160, AT1G20310, AT2G18860,
AT1G09480, WRKY36, MAF5, XTH33, ESE3, AT4G26410, AT5G11360, EBP, SGB1, AT3G63006, DIS2, AT3G15300, CRR4, AT3G52060, AT4G14310, AT5G16235, AT5G36960, AT5G38030, AT1G30350, ISA1, AT2G43760, AT5G49215, AT5G16240, AT3G15358, DNMT2,
AT1G12890, AT4G18422, AT5G36160, AT2G24350, BLH7, CR4, AT5G17795, AT5G18760, AT1G04780, AT3G25590, AT5G03060, AT4G16970, ARGAH2, PAE1, RLP35, RLP57, AT4G23432, CYP71B7, UGT84A4, AT4G22860, MYB21, AT1G54720, UBP17, AT2G46550, FLS5,
SLAH4, LUP5, RLT2, AT4G28260, AT2G28120, AT1G54420, MEE55, AT4G32610, TPR1, AT1G05575, PUX1, AT3G59170, NAC049, AT5G05180, AIL7, LSH3, AT1G71110, IDD1, NUDX25, AT4G00893, AT1G19880, AT2G31560, ABO3, HAM2, AT5G59960,
AT5G66390, AT1G72125, SLP2, AT2G33550, CDG1, EXO70D3, NEK3, AT3G63020, AT4G37240, ACHT3, UGT76D1, AT5G38780, bZIP23, MYBC1, CBF4, BLH8, AT1G22882, AT5G41761, AT2G21380, TPR12, AT1G08220, AT3G19100, TAA1, CYSC1, AT5G01250,
AT3G59940, AMI1, AT4G11350, AT4G17245, SAMDC, AT5G41920, NF-YB3, AT4G11300, AT3G07000, ALN, AT5G53750, AT5G02570, SLAH2, AT5G54400, ASPGB1, NET4A, AT5G16285, AT5G52880, AT1G58007, AT2G41890, GAUT13, PHYB, AT5G56369, MRE11, AT1G64150,
CLV1, AT1G12030, AT5G03220, ROS4, AT3G08680, AT1G51670, LSD1, AT1G22830, LHW, TUB8, AT4G18690, AT2G34480, ANT, AT5G13360, PP5.2, PDLP1, FAO3, RPS28, AT2G37555, IQD3, ALDH3H1, AT1G11710, LCR53, AT4G14270, AT3G11760,
Phox2, DPL1, TET3, RLK902, EXO70F1, SPPL5, AT2G28690, AT5G18770, AT5G17760, TSF, AT4G32175, XIG, AT5G28824, AT5G41730, AT3G17720, AT4G14360, AT4G33830, PP7, AT1G02770, AT1G10310, MT2A, AT1G53340, AT1G28240, AT2G35155, NAGS1,
AT3G17460, NDA2, DBE1, AT3G58150, AT5G09630, ABCG31, AT4G13170, Erv1, AT1G57590

Regulon: JKD binding targets
Family: C2H2
Product: C2H2-like zinc finger protein
GEO sample: GSM1925245
